microRNA: hsa-miR-653-5p
Species: Homo sapiens
Database: DIANA-TarBase v9

Targets supported by HITS-CLIP (208):
ABAT ACTB ACTG1 ADAR ADIPOR2 AGFG1 AGO2 AHCYL2 AJM1 ANKRD50 AP1G1 AP3D1 ARF1 ARL8A ARPC2 ARRB1 ASAP1 ATP6V1G2-DDX39B BBX BNIP1 BOD1 BRD10 BRD4 BTAF1 CALM1
CALM3 CAP1 CAPNS1 CBFA2T2 CCNT1 CDC42BPB CEP78 CFAP68 CHD9 CHTOP CIP2A CKAP5 CNNM4 COG3 COX10 COX5A CTDSPL2 CYFIP1 DCAF16 DCBLD1 DDX17 DDX39A DDX39B DHX15 DHX37
DLGAP5 DNMT1 DOCK1 DPP3 ECH1 EIF2S1 ELAVL1 ENSG00000249967 ENSG00000289653 EP300 EPN3 EPRS1 EXOSC5 FANCL FNBP1L FOXN2 FSCN1 GAPVD1 GCLM GORASP2 HERC4 HIF1A HIPK1 HLTF HNRNPC
IDI1 IFITM3 IGF1R IGSF3 IRS1 JAGN1 KCMF1 KCTD3 KLF9 LARP4B LATS1 LONRF1 LPIN1 MACF1 MAP4K4 MARK3 MAT2A MAT2B MCM3AP MED1 MED13 MED13L MED25 MMP16 MTNAP1
MYCBP2 NAA50 NACC1 NCOA1 NCOA4 NCOR1 NIPA2 NIPBL NR2C1 NUP153 NUP188 OXR1 PABPC1 PANK3 PAPOLA PAPSS1 PCBP2 PDCD4 PDCD5 PHF3 PHLPP2 PI4K2A PKP4 PNPLA3 POM121C
POMP POTEE POTEJ PPA1 PPM1D PPP1R2 PPP2R2A PPP6C PRDM4 PRKDC PRODH PRPF8 PSMD8 PTPMT1 PTPN3 PTPN4 PUM2 QRSL1 RAB7A RACGAP1 RAD23B RALGAPB RB1CC1 RBBP4 RBL1
RBM12 RBM14-RBM4 RLF RNF13 RRM2 SAMM50 SAR1B SART1 SCD SETX SF3B4 SGMS2 SLC16A6 SLC25A3 SLC25A40 SLC31A1 SLC39A6 SMG8 SOCS5 SPTBN1 STRADB STRBP STRN3 TAF4 TANK
TAOK3 TBC1D9 TBL1XR1 TGIF1 TIMELESS TM9SF2 TNRC6C TRIM37 TRIM8 TRIO TRPM7 TRPS1 TUBA1A TUBA1B TUG1 UBE3A UBL3 UBQLN1 UBXN7 UHMK1 USP47 VASN VPS35 WAPL WASHC5
WDR74 WWC3 XPO6 XPOT ZC3H14 ZCCHC14 ZNF207 ZNF609

Targets supported by HITS-CLIP, PAR-CLIP (5):
- CLTC (clathrin heavy chain)
- NR3C1 (nuclear receptor subfamily 3 group C member 1)
- SEC23A (SEC23 homolog A, COPII component)
- TET2 (tet methylcytosine dioxygenase 2)
- ZNF460 (zinc finger protein 460)

Targets supported by PAR-CLIP (39):
ACTR1B, RSF1, RPRD2, PPP4R3A, MINDY2, UBE2V2, C6orf62, SMAD7, PPP2R5E, SOWAHC, SPTSSB, FLNA, AEBP2, MEX3C, RNF38, DCAF7, PARD6B, ZFHX3, CSNK2A2, SLC71A2, FAF2, NEURL1B, STOM, TMEM203, LCOR,
TMEM138, ACVR2A, SNRPA, MBD6, IGF2BP2, ZBED5, WDR43, STARD13, CSNK1E, SLC38A2, MAPK1, DAG1, BIRC6, ZNF714
